# ZBTB20 (zinc finger and BTB domain containing 20)

Organism: Homo sapiens
Source: ChIP-Atlas target genes
Method: ChIP-seq peaks within 1 kb of the transcription start site, averaged over public experiments; at most 1,000 genes are listed

Genes ranked by mean peak score (1000):
HSPE1-MOB4, HSPE1, HSPD1, FAAP24, CEP89, ZNF76, SNX12, NEK2, DDX11, PIMREG, SCAMP5, TMEM230, ENDOV, VPS33A, ALDH7A1, CYP2S1, IGSF10, ZNF143, RAB4B, XPA, RAB27B, RAB11A, PACS2, BRF1, VPS52,
RPS18, MLH1, EPM2AIP1, NDUFB8, ZSCAN20, ZNF223, ZNF232, TYMSOS, TYMS, MFSD2A, PSRC1, P3H3, GEMIN8, ZBED5, PLPBP, TIGD1, EIF4E2, KBTBD8, P4HTM, MIS18A, HAUS2, LRRC57, TPM3, POLR1H, CNIH4,
SNX11, AKIRIN2, ZFP14, ZNF790, CNRIP1, MAVS, CLSTN1, FAM174C, TSC22D4, ELAVL3, MIEF2, CIAO3, RNF214, PCSK7, ZNF566, LRRFIP2, RGPD8, RGPD6, RGPD5, ECI2, SAMD8, SORT1, APPBP2, ALDH18A1, UBL5,
TCEA2, RHOU, APEH, KMT2B, NUDT13, TERF2IP, KARS1, HIRIP3, KIAA1586, ZNF821, PSMD4, MTG1, PPP1R9B, NOL3, NISCH, ZNF391, VPS53, USP27X, ZNF263, GUF1, DDX59, FAM86B1, SELENOW, COQ7, SMIM3,
KANSL1, CAPRIN2, VPS35L, MED28, CCDC22, LMX1B, ZNF527, GPANK1, CSNK2B, PSMD9, HPD, DCAF15, PITX1, UBE2E3, ZNF609, PIP5KL1, TMEM121, MED11, PPAT, PAICS, PRELID2, UGDH, IRX6, VPS45, TCF19,
CCHCR1, ZNF217, RPUSD2, COMMD4, PEX39, GTPBP4, CDIP1, EMX2, C15orf40, BATF3, FBXO17, LOC390877, GTF2F1, RASSF5, RIDA, POP1, FBXW2, SMIM1, NEMP1, MRPS28, IL6R, IQGAP3, LCMT2, MAPDA, ZNF45,
INPP5K, CAPN7, TRAPPC3, TAMM41, PHLDA3, IMP3, CHLSN, B4GALT2, CERS5, RPIA, FHIT, BMP2, RAB3C, LPCAT1, ZNF227, CD2BP2, SLC26A6, PAX3, ELOVL1, KMT2A, ROGDI, LAMC1, ZNF451, UIMC1, TENT4A,
SEC22A, TAP1, PSMB9, TAF6L, ASTN1, DYNC2LI1, ZNF248, MTHFD2L, GABPA, ATP5PF, GTF3C2, HSCB, CHEK2, BCAR3, SHLD2, GLUD1, RPGRIP1L, FTO, GNPAT, FSAF1, SNX33, MPC1, SUSD6, ZDHHC24, ACTN3,
MTRR, FASTKD3, ACTN4, TSC22D3, ZDHHC14, PIK3R1, SIRT2, NFKBIB, BTRC, RABAC1, TRAPPC14, RNF115, POLR3C, ZBTB18, MPG, PLEKHA8, LNPEP, NPPB, EMP2, M6PR, KLRG1, ZWILCH, RPL4, PIPOX, DEPDC1B,
SLC35G2, NDRG4, RUSC1, GALNT7, CPEB3, ZNF780A, TRRAP, ZNF583, MARCHF6, LMO4, SPTLC2, SLC27A1, PTPRG, IMP4, VMA22, HGSNAT, ZNF845, STAMBPL1, AMACR, ZFP64, WTAP, SOD2, CHST3, PGM5, SCLY,
ZNF224, RFWD3, CLPTM1L, FZD6, ETV4, SPNS2, LRP2, HOXC4, ECH1, MC1R, AGL, KITLG, TTC16, PTRH1, PHC2, ITIH5, RBM41, ITPRID2, C4orf36, ZKSCAN2, PIAS1, BCKDK, URB2, TAF5L, ZNF706,
CHRNB1, DNAH7, SAXO6, CAMTA1, GCFC2, GFOD2, BOLA1, XRN2, TRPC4AP, ZNF354B, PRDM11, AVPI1, RALGAPA1, INTS12, GSTCD, COMMD10, ISOC1, AKT3, PLSCR3, NRBF2, SCAMP1, SDR39U1, ZSWIM3, H2AZ1, CLDND1,
ACOT8, RBMX, CCNE1, NOP9, DHRS1, MBNL2, TM2D3, QPCT, POGLUT2, BIVM, RNGTT, ELOVL7, C8orf76, ZNF764, INTS15, SPTBN1, ANGEL2, CMTR2, RITA1, DDX54, PRPF8, PIK3C2A, RNASEH2A, INKA2, PHLDA1,
EDARADD, STON2, TTLL5, ERG28, ORMDL3, TIMMDC1, CFAP298-TCP10L, CFAP298, C2orf42, MYO6, FANCG, RARG, LETM1, HRAS, RIPK2, TTI1, RPRD1B, GART, DLX4, RNF220, LRP3, DMBX1, C1orf174, SYN3, PLEKHG4B,
RASSF1, PDE4DIP, TRMT1L, SWT1, KPNA4, ZNF214, NLRP14, SLC25A28, POLR3F, DZANK1, ABCB10, CDK12, ZNRF1, CAMK2D, FOXJ1, OXSM, NGLY1, F2R, RANBP2, ZNF367, TP53I3, VKORC1, POMGNT2, RIPPLY2, AFF4,
POC1B-GALNT4, GALNT4, PRC1, SLC35C1, CREB3L2, RUVBL2, GYS1, TMEM106B, RIC8B, NMNAT2, MIA3, POFUT3, CCDC38, AMDHD1, TNIP1, BMPER, XPO7, TRIM39, TMEM132B, PDF, FAM199X, ATP6V0E1, TARBP2, SMG1, PLK3,
PFKFB3, GGN, PLS1, SMIM29, HOXB13, SPCS1, GLT8D1, SMIM26, YAP1, RMP64, TSPAN9, MAML3, DENND1B, PLEKHG5, USP10, BHLHE41, PLEKHH3, EPHA2, TCEAL1, NRN1, MTF1, ZNF41, SRF, ERF, ZNF629,
ATP5F1A, XKRX, MANF, DPY19L4, TUBGCP3, SPHK1, DNAJC9, DBNDD2, NFE2L1, MOB1B, MICB, ATXN7L2, SLC25A46, ST7L, CAPZA1, RWDD2A, PGM3, VAMP1, WDR41, ROPN1L, RPP38, RTEL1, MCM3, FAM221A, NXT1,
NME4, INPP5B, RBM6, MIGA2, TIGAR, SLC38A2, MRPL28, GAS2L1, MPPE1, ZDHHC6, VTI1A, CCNY, FBXO4, ZSCAN26, TOX3, SMO, PLP2, NFKBIE, SIGIRR, IL17RC, METTL1, EEF1AKMT3, STK24, OVOL2, WTIP,
PHACTR4, TEP1, SLC27A6, CTTNBP2NL, AASDH, VPS28, FIBIN, ZZZ3, MAPKAPK3, CISH, TRUB2, COQ4, TUT7, THUMPD3, NEIL1, TMEM59, ALDH4A1, LDLR, COL4A4, COL4A3, ARMC8, ZBTB35, ESRP2, UPF3B, RNF168,
DDX23, NRBP1, PPP1R37, SPRYD3, USP45, DEGS1, ZNF667, CRELD1, VSX1, RHBDD2, ADAMTSL5, PKD2L2, SLC12A9, EPHB4, SPON1, ENO1, TMEM219, STYX, ZNF747, ZCRB1, PPHLN1, RPL15, NKIRAS1, MSRB3, B3GALNT2,
ACHE, SKA1, FAM110A, ZNF337, SLC37A4, PDXDC1, UBR2, ZNF570, TFAP4, SLC39A14, PERCC1, MAK16, DLG1, BPHL, RICTOR, CD82, RAB6A, TMEM100, SLC30A7, PPP4R3A, EXTL2, FBXO27, OSBPL6, SH2D5, GPR161,
BACE1, GSE1, FDFT1, TBC1D7-LOC100130357, TBC1D7, SNAPC3, CREG1, CAST, ZNF461, TADA2B, CFAP184, WDR45, IPO11, BSDC1, ZNF786, BACH1, GATA4, SEC14L1, FCSK, ABRACL, MCRS1, ENOX2, UBE2N, ZNF567, ACSS1,
GGPS1, ARID4B, CAT, ZNF571, ZNF540, NANS, MON1A, MTMR7, RAD52, PYCR2, ZNF799, OSGIN1, MAT2B, GPRC5C, DNAAF8, ANKS3, ZNF284, ADPRS, MRE11, ANKRD49, NDUFB2, SREBF2, POR, HPSE, ETNK2,
FBXL20, TMED5, CCDC18, AMZ2, ZNF655, SHC1, CKS1B, SIRT5, TSC2, NTHL1, ZNF260, ZNF57, DUT, NBN, HLCS, TRPM4, USP22, CHST10, PAFAH1B1, HECTD4, RNF125, KCP, TRIB2, MALT1, ZNF81,
DCLRE1C, RAI1, PEX3, FAM193A, ADAT2, H2BC11, CA13, SIM2, TCF4, RILP, ULK2, MARCHF5, ANAPC10, ABCE1, NELFA, ABL1, ZNF226, DNM1L, ZNF544, ZFYVE16, NUF2, TRIM52, FAM174B, ABCF1, ZHX2,
ATP6V1F, LMNTD1, ADSS2, LZTS2, CBX1, THAP9, SEC31A, TANGO6, PEX7, NTMT1, FOXD1, STAT6, SLC9B1, DCT, NFAT5, FDX2, CAVIN1, TRIB3, FBXW11, PSME3, PAMR1, ARRDC3, TMED1, NPL, SRD5A1,
NCOA4, ARID5B, H3-3A, SEC14L2, RNPEP, MKLN1, ADCK1, ZNF70, SLC38A1, VPS4A, GMPPB, WDR5, KLHDC4, MAPK12, LUC7L2, THG1L, CC2D2B, UCKL1, ZNF546, TCAF1, SLC24A1, INTS14, WDR37, WDR87, SIPA1L3,
ACTR6, ZFP30, MAST4, EFR3A, BCDIN3D, DNA2, ZNF585A, ZNF501, AKAP10, PCK2, ING1, TNIK, ZNF500, FAM89A, G6PC3, ZDHHC4, RUBCN, ZNF345, RWDD1, APMAP, FAM184A, USP2, EID2B, ANKRD17, USF2,
NRCAM, ZNF420, FAHD2B, BRINP2, GAREM1, APC, ZNF529, SFR1, MPP1, TAF1D, BKGD, NMRAL1, HMOX2, TMEM117, ZNF140, LINC02210-CRHR1, GOLGA7, ZSCAN22, PRKAB2, CHD1L, RNF169, P2RY2, NAP1L4, NOA1, POPDC1,
ZNF443, ANKS1B, ZFP69B, FEM1B, PRKCI, LRRCC1, CENPBD1P, ICA1L, TBKBP1, ATP6AP2, KRT19, MCMBP, RBBP9, MICU3, RGS9, PPP1R16A, ZFYVE9, SLC25A40, DBF4, GTF2IRD2B, PPM1E, FBXW4, GHR, THRB, HUNK,
BRD3OS, SPAG9, BIRC2, PLAA, IFT74, DLK2, ADRB1, ZNF441, CUL3, NR6A1, TSR2, SEPHS1, NR2C1, YAF2, KLHL36, ZNF233, ETV1, BRK1, ZNF573, ZMPSTE24, WDFY1, SNX3, RPS6KL1, CEP350, AHCY,
KDM7A, VSIG10, SLC35E4, SDSL, IL15RA, RRAGC, MPRIP, AIG1, CLN3, ZNF582, TBCCD1, SLC25A30, PPP1R11, DNAJB11, MCIDAS, DFFB, CEP104, TBCC, BICRAL, EGR2, TRIM26, CCDC91, SPATA4, MFSD6, STK35,
TRAF7, IRAK2, SLC68A1, SIRT1, KAT2B, KCNK1, CGGBP1, C3orf38, VIPR2, TACO1, LRCH4, FBXO24, EEF1AKMT2, MEF2C, TRIOBP, UNG, PRIM2, PAQR3, CBR3, ISG20, MT2A, STX7, AP1G2, PTOV1, CPNE8,
SCN1B, SNCB, EIF4E1B, CPEB2, CBX4, CCDC28A, SCYL2, DEPDC4, TTC23L, THRA, CAPNS1, EXOG, E2F3, HES7, ZCCHC3, LONRF2, CMPK2, UACA, NRSN2, INVS, ERP44, DDX3X, PCBD1, ITPR1, STAMBP,
NMI, ANKRD18A, ALDOA, B4GALT4, SHB, STX12, RNF10, NOTCH2NLA, UQCC3, LBHD1, SARM1, DYNLRB1, TMEM192, EIF3D, CAP1, KDR, PDGFB, ODAD2, RAB11FIP2, E2F7, DPYSL3, IST1, SRGAP2, RUMY1, SFXN2,
DPF1, ARL3, RPL9, RNPS1, LIAS, DUSP15, RUSF1, ELMO1, ZNF383, LPL, CPT1C, GUK1, ERO1A, PIM2, CIAO2A, REEP5, PPP1R12A, TOM1, C7orf25, LMTK3, ZNF860, OSBPL10, GRHL3, ZNF589, SNUPN,
MAP2K1, GNL3L, BNIP3L, ZNF23, SLC17A5, MRPL15, ATP2B1, THEM4, AP3S2, TEN1, ACOX1, CDK19, BEGAIN, AMD1, BAZ2A, ZSCAN9, SAP30L, ZNF181, KIF13A, CMBL, SELENOF, HS2ST1, ZCWPW1, MEPCE, R3HCC1L,
TTC13, ZNF649, SYT5, MKRN1, ZBTB21, LEKR1, AMER1, KIF23, GTSE1, DSTYK, PSMG4, SLC4A2, RPS27L, CDK5, SDHB, ACE, POLR3D, BLOC1S6, UBR7, TP53I13, GON7, VTI1B, POU2F1, DDX60, NREP,
NOTCH2NLB, MFN2, FHIP2B, ZNF274, ZNF254, NOTCH2NLC, ZMYND11, MTREX, DHX29, DNAJC21, ZNF614, SSX2IP, EIF2S3, LSR, SMAD1, CHFR, TIMM50, RCCD1, TOE1, MUTYH, MRPS26, KCNS3, MID2, ZNF775, SRPRB
